CAL148
Homo sapiens, Harmonizome dataset CCLE Cell Line Gene CNV Profiles

disease: adenocarcinoma, breast (Cell Line Ontology, CLO_0002181)

Set type: cell line
Association: gene-cell line associations by copy number variation of gene across cell lines
Measurement: copy number variation by microarray

High copy number (1002):
RGSL1 LINC00272 GLUL FAM163A TEDDM1 TOR1AIP2 TOR1AIP1 CEP350 NPHS2 TDRD5 EGLN1 EXOC8 SPRTN ZNF648 SERTAD4-AS1 SERTAD4 SYT14 STX6 LINC01699 MR1 IER5 KIAA1614 RNASEL LOC284648 RGS16
RGS8 SNRPD2P2 TTC13 MIR1182 FAM89A ARV1 FSAF1 GNPAT LOC149373 HSD11B1 G0S2 UTP25 MIR4260 LPGAT1 RD3 LINC00467 KCNH1 TRAF5 NEK2 SLC30A1 RCOR3 TEX35 MIR4424 C1orf220 CAPN9
AGT CACNA1E GSTA5 SHCBP1L GSTA1 TOR3A COG2 ANGPTL1 FAM20B MIR3121 OR2T29 FLJ23867 LHX4-AS1 QSOX1 CR2 LHX4 DHX9 NPL RALGPS2 INTS7 PLXNA2 TRIM67 LAMC2 LAMC1 CAMK1G
TRAF3IP3 C1orf74 IRF6 LAMB3 NSL1 TATDN3 FLVCR1-DT FLVCR1 ANGEL2 VASH2 CR1L CR1 C1orf198 DYRK3 MAPKAPK2 IL10 IL20 IL19 CD55 IL24 TAF5L URB2 ABCB10 SMYD2 RPS6KC1
BATF3 NENF SNORA16B GARIN4 PACC1 MIR4742 CNIH3 MIR3122 PTGS2 PLA2G4A LINC00538 PROX1 RASSF5 RCSD1 BRINP2 MPZL1 ATF3 RPS10P7 MPC2 ZNF281 XPR1 RGS2 RGS13 RGS1 H3-3A
DTL MIR29C MIR29B2 LOC148696 RASAL2-AS1 LOC730102 CD34 MIR1278 GLRX2 ABL2 PGBD5 CD46 TP53BP2 FBXO28 HHAT CCNQP1 GPR161 LINC00862 TIPRL SFT2D2 LBR PFKFB2 YOD1 C4BPA C4BPB
FCAMR FCMR PIGR C1orf116 SMG7 SMG7-AS1 NCF2 APOBEC4 ARPC5 ACTA1 NUP133 SPHAR STYXL2 GPA33 MAEL CENPF SDE2 LEFTY2 PPP2R5A POGK TADA1 WDR26 CNIH4 FMO9P MIR320B2
ILDR2 RAB4A RNF187 CCDC185 TLR5 EDEM3 DDX59 KIF14 OR2T34 SUSD4 ACBD3 MIXL1 H2BC26 H2AC25 MIR4666A TMEM63A ODR4 OCLM PDC MIR488 PAPPA2 CSRP1 ACBD6 MIR664A SNORA36B
MIR215 DCAF6 MIR194-1 IARS2 RAB3GAP2 AURKAP1 HLX MTARC1 TSEN15 COLGALT2 LINC02817 MIR1231 MIR5191 NR5A2 C1orf21 DEGS1 SEC16B SRP9 DUSP10 RO60 CAPN8 UCHL5 PTPRC STUM PARP1
NVL LEFTY1 PYCR2 NMNAT2 MIR557 LOC100505918 XCL2 XCL1 TBX19 ANKRD36BP1 KIAA0040 EIF2D TPR PRG4 CREG1 CD247 POU2F1 NAV1 JMJD4 ZNF847P LOC100130093 WNT9A MIR5008 SNAP47 GJC2
PRSS38 IBA57 GUK1 ZNF678 C1orf35 MIR3620 MRPL55 WNT3A ARF1 ATP6V1G3 BPNT1 EPRS1 SLC30A10 DUSP5P1 RNU5F-1 RHOU ADCY10 MIR205HG MIR205 LEMD1-AS1 SLC60A1 MIR135B CDK18 LEMD1 LOC284578
ATP1B1 LIN9 TRIM17 H3-4 IVNS1ABP GS1-279B7.1 TRIM11 IKBKE PHLDA3 UBE2T C1orf115 ASTN1 MAP3K21 SLC45A3 TNNT2 LAD1 GPR52 TNNI1 ELF3 TIMM17A LMOD1 GPR37L1 GALNT2 MARK1 ELK4
LOC284581 SLC26A9 PM20D1 RAB29 SLC41A1 NUCKS1 SHISA4 IPO9 PTPN14 HHIPL2 TAF1A SLC19A2 CCDC181 BLZF1 SRGAP2 MTARC2 MIR4427 KCNK1 CAPN2 PSEN2 SCYL3 METTL18 MIR181B1 MIR181A1 AVPR1B
MRPS14 CACYBP TNN RUMY1 HMCN1 CTSE RC3H1 KCTD3 LYPLAL1 RGS21 RASAL2 RGS18 RNF2 IGFN1 TMEM9 BRINP3 KDM5B CYB5R1 NIBAN1 PCAT6 ADIPOR1 BROX FAM177B MIA3 AIDA
RNPEP PTPRVP MIR1537 PTPN7 ADORA1 ARL8A MYOG PPFIA4 MIR4735 FIRRM LYPLAL1-AS1 TGFB2-AS1 GPATCH2 SCARNA3 BTG2 BTG2-DT CHIT1 CHI3L1 RPS7P5 TGFB2 NTMT2 MIR3119-1 MIR3119-2 F5 SELP
SELL COQ8A CDC42BPA PCNX2 LRRN2 RGL1 SPATA45 ITPKB MIR3658 CCSAP HSD17B7 SLC35F3 CCDC190 RRP15 SERPINC1 TMCO1 ERO1B TMEM183A NID1 GPR137B ZP4 LOC100130331 COP1 LGALS8-AS1 CRB1
LINC01142 GORAB ASCL5 CACNA1S PPP1R12B LOC148709 MGAT4EP RABIF DPT ZBTB41 PKP1 FMO6P MIR1295A MIR1295B FMO3 LINC00210 ZBED6 FMOD LINC00626 OPTC SOX13 PRELP LAX1 SNORA77 LINC00260
ETNK2 REN ATP2B4 GGPS1 B3GALNT2 TBCE SELE B3GALT2 MIR4671 SNORD47 SNORD44 SNORD81 SNORD80 ZBTB37 GAS5 SNORD77 SNORD74 SNORD75 SNORD78 SNORD79 SNORD76 GAS5-AS1 GNG4 TNFSF4 TNFSF18
LOC100506023 METTL13 TMEM81 LINC01139 MGST3 LINC00628 MIR214 DNM3OS MIR3120 MIR199A2 SUCO CNTN2 LOC440700 GREM2 NFASC ALDH9A1 ENAH KLHDC8A FAM78B MIR921 RGS4 KISS1 GOLT1A DDR2 KIF21B
NUAK2 F13B LOC100505795 ASPM HEATR1 LYST PRRX1 LHX9 C1orf53 LGR6 FMO2 DNAH14 KLHL12 DENND1B DSTYK FMO1 MROH9 OBSCN KCNT2 SWT1 SNRPE LINC00303 ZC3H11A RBBP5 KIFAP3
VAMP4 MYOC FMO4 PRDX6 CENPL SLC9C2 FASLG MDM4 PIK3C2B PPP1R15B RXRG LMX1A LRRC52 PIGC C1orf105 ACTN2 CHRM3 MYBPH TMCC2 NUF2 INAVA GPR25 MTR CAMSAP2 LGALS8
PYHIN1 EDARADD TRMT1L LOC440704 NEK7 TOP1P1 USH2A KLHL20 DARS2 LOC730159 LOC400794 COA6 TNR TPSG1 CACNA1H TPSB2 TPSAB1 TSR3 BAIAP3 GNPTG UBE2I TPSD1 MIR4753 C1QTNF8 UCK2
OR10J3 AIM2 FCER1A SSTR5-AS1 SSTR5 CADM3-AS1 IFI16 ACKR1 CADM3 TARBP1 OR10J1 CRP APCS SOX8 LMF1 MIR556 SPATA46 PRRC2C ANKRD45 FCRL6 DUSP23 CFAP45 VSIG8 SNHG28 SLAMF8
CRAMP1 RHEX UNKL DESI2 ZBTB18 LINC01354 UAP1 ARID4B MIR3123 KCNK2 DUSP12 MIR4654 OR10J5 LINC01347 C1orf226 UHMK1 SH2D1B ADSS2 MIR181A1HG ETV3 CYCSP52 ETV3L MIR765 LINC01133 LRRC71
KCNJ10 PIGM TAGLN2 IGSF9 IGSF8 KCNJ9 ATP1A2 ARHGEF11 SLAMF9 MAP1LC3C TMEM204 MIR3177 JPT2 UQCC4 RFLNB CCDC78 CIAO3 METRN HAGHL ANTKMT PEA15 DCAF8 CASQ1 FH PRR25
GNG13 MIR662 CHTF18 RPUSD1 FAM234A ARHGDIG RGS11 SLAMF6 FCRLB SH2D2A INSRR NTRK1 PEAR1 LINC01132 IRF2BP2 LINC00184 EXO1 CFAP126 ESRRG CFHR5 IFT140 MPG MIR4677 CCDC154 CLCN7
SPMIP3 CATSPERE FBXL16 PEX19 NHLH1 PRSS27 ZKSCAN2 OLFML2B OR2C1 MTRNR2L4 ZNF174 ZSCAN32 NAA60 ZNF597 C16orf90 MSLN PDIA2 NOS1AP OR10K2 OR10T2 OR10R2 OR10K1 FCRLA PLD5 PLEKHA6
CRABP2 MRPL24 METTL25B ISG20L2 HDGF NHLRC4 SNORD60 MIR3180-5 RAB26 MIR4516 PRCC CD1B CD1E DNM3 LY9 NLRC3 SDHC MPZ B4GALT3 UFC1 USP21 PPOX ADAMTS4 NIT1 KLHDC9
PFDN2 DEDD CHML OPN3 PIGQ MIR3176 PRR35 NME4 PGAP6 LOC100134368 MIR5587 LINC00235 DECR2 AXIN1 CAPN15 TELO2 SLAMF7 PTX4 HAGH IGFALS SPSB3 NUBP2 WDR64 EME2 MRPS34
NME3 MIR1225 MAPK8IP3 WFIKKN1 METTL26 MCRIP2 WDR90 SLAMF1 RHBDL1 RHOT2 JMJD8 WDR24 STUB1 CD84 SUMO1P3 NTN3 TEDC2 TBC1D24 NCSTN COPA KMO MIR3178 LOC554206 ATP6V0C AMDHD2
CEMP1 LCMT1 AQP8 LCMT1-AS2 ABCA17P CCNF PKD1 HNRNPU COX20 MEFV OR1F2P ZNF200 OR1F1 IFT38 TIGD7 ZNF263 ZNF75A LINC00921 KIF26B VANGL2 TTC24 NAXE GPATCH4 HAPLN2 LOC339529
CD5L MLST8 TRAF7 CASKIN1 TSACC SNORA64 SNHG9 SNORA10 SNORA78 RPS2 PMF1 BGLAP PMF1-BGLAP PAQR6 DRC8 CCT3 MSRB1 RPL3L NDUFB10 ZNF598 GFER NHERF2 NPW SYNGR3 NTHL1
HS3ST6 TBL3 NOXO1 RNF151 FAHD1 VHLL SMG5 GLMP TMEM79 CD1C LINC00254 CD1A LUC7L ITLN1 MEIOB IQGAP3 CD244 MIR5187 NR1I3 FCER1G TOMM40L APOA2 NDUFS2 SLX4 ARHGAP30
USF1 NECTIN4 TSTD1 ITLN2 F11R LOC646268 DNASE1 OR2T27 MRPL28 RAB11FIP3 OR6N2 MNDA PBX1 LOC100190986 NPIPB3 OR2T5 BRICD5 DNASE1L2 E4F1 ECI1 PGP SLC7A5P2 SMG1P3 ARHGAP17 RGS5
CFHR2 ZSCAN10 ZNF213 ZNF205-AS1 ZNF205 PRSS21 SRRM2 ELOB PRSS33 FCRL1 PRSS41 FLYWCH2 ZG16B PRSS30P KREMEN2 FLYWCH1 SRRM2-AS1 ZNF669 LINC02897 ZNF670 RAB40C MEF2D EPHX1 PRSS22 CHP2
CD48 ERN2 PLK1 UBFD1 FCRL2 NDUFAB1 DCTN5 PALB2 NES BCAN MIR9-1HG MIR9-1 ZNF692 ZNF672 MIR3124 SH3BP5L CD1D SDCCAG8 SPATA17 RHBG PGBD2 FCRL5 PCP4L1 KIRREL1 POLR3K
SLC25A44 SEMA4A RBBP6 MIR4717 MIR3677 MIR940 RNPS1 ABCA3 TNRC6A OR14I1 SLC5A11 TSC2 OR2B11 ZNF496 NLRP3 VN1R5 TNFRSF12A HCFC1R1 CLDN9 CLDN6 OR2L5 PAQR4 PKMYT1 GREP1 LOC100128770
BICDL2 THOC6 MMP25 OR2L1P IL32 OR2AK2 OR2C3 GCSAML-AS1 OR2W5 OR2G3 GCSAML OR2G2 RGS7 FCRL4 EARS2 GGA2 USP31 HS3ST2 AXDND1 LYPD8 FCRL3 LOC255654 CACNG3 RAB25 LAMTOR2
MEX3A CREBBP TRAP1 LINC01341 MIR3916 SNRNP25 TRIM58 OR11L1 OR2W3 OR1C1 OR14A16 ZNF695 POU5F1P4 SCNN1B SOAT1 NPRL3 OR6F1 OR13G1 OR2L2 UBQLN4 OR2L3 OR2M5 OR2M2 OR2M4 OR2M3
OR2T33 OR2M7 OR14C36 OR2T12 OR2M1P OR2T4 COG7 SCNN1G TFB2M GTF3C1 SCCPDH RHBDF1 OR2G6 LMNA ZNF670-ZNF695 ZNF124 OR2T3 MIR555 OR6K6 OR2T8 OR2L8 OR6N1 IL21R-AS1 IL4R OR6K2
OR6K3 OR10Z1

Low copy number (1369):
ZNF704, EMC8, SLC39A14, CFAP263, CES5A, ST3GAL4, GATA4, APOL4, TBX3, DSCC1, MTBP, HAS2-AS1, HAS2, SACK1A-AS1, SACK1A, MIR4663, TBC1D31, COL14A1, UTP23, RAD21, RAD21-AS1, MIR3610, GCG, FAP, GCA,
DPP4, DERL1, TAF2, AARD, SAMD12-AS1, CCN3, NTAQ1, FBXO32, ZHX1, C8orf76, ZHX1-C8orf76, TRIM49C, UNC5C, CHMP7, MRPL13, IFIH1, PSMD14, GPD2, NR4A2, ERMN, ACVR1, FAM91A1, UPP2, CYP27C1, MAP3K2,
PROC, MIR4783, IWS1, LIMS2, GPR17, MYO7B, SAP130, POLR2D, AMMECR1L, SFT2D3, CASC8, COLEC10, PCAT1, POU5F1B, MED30, LRATD2, ENPP2, ATAD2, DDX18, INSIG2, EN1, MIR4785, TMEM37, DBI, C1QL2,
TMEM185B, KLHL38, TFCP2L1, TSN, PTPN4, CFAP221, TMEM177, RNU4ATAC, NIFK, RGPD4-DT, SNTB1, ST6GAL2, RGPD3, SLC5A7, MIR4267, RGPD4, ECRG4, FOXD4L1, IL1A, IL1B, CKAP2L, IL37, SLC20A1, FLJ42351, CHCHD5,
POLR1B, PAX8, PAX8-AS1, SOWAHC, MIR4266, SH3RF3-AS1, SEPTIN10, SULT1C2, MIR4265, CCDC138, TNFRSF10C, TGFBI, IL1RN, DEPTOR, TMEM65, IL36A, IL36B, IL38, IL36G, FER1L6-AS1, EIF3H, MIR138-2, TNFRSF11B, DPP10-AS1, MT3,
MT4, BBS2, MT2A, MT1L, MT1M, MT1E, MT1A, MT1DP, MT1JP, MT1F, MT1B, MT1X, MT1H, MT1G, MT1IP, LOC100499194, ACTR3, SULT1C3, SLC4A10, TRIB1, MIR4782, ACVR1C, CYTIP, C2orf76, SLC35F5,
SLC30A8, PTPN18, IMP4, VMA22, SLC12A3, HERPUD1, LOC389033, SMPD4, PLGLA, CCDC74B, MED15P9, ERCC3, UGGT1, WDR33, KATNB1, ARL2BP, COQ9, POLR2C, CCDC102A, DOK4, USB1, ZNF319, MMP15, PSME3IP1, ADGRG1,
ADGRG5, CCL17, CIAPIN1, IL36RN, CCL22, RSPRY1, CSNK2A2, CFAP20, HS6ST1, WDSUB1, MAL2, CCDC93, RNF139, NDUFB9, TYW2, TATDN1, MALL, MTLN, GCC2, SULT1C4, LINC01101, EPB41L5, INHBB, LINC00964, ZNF572,
SQLE, WASHC5, DDX11L2, NQO1, NOB1, MIR1538, TSLIG2, GPR45, TGFBRAP1, MRPS9, FHL2, UXS1, NBEAL1, TTL, ZC3H8, ZC3H6, RGPD8, MERTK, PSD4, TMEM87B, ANAPC1, SULT1C5P, RANBP2, LOC100144595, ARL6IP6,
LINC01106, VPS4A, TMED6, NIP7, COG8, PDF, POTEF, TERF2, MIR3679, CLEC18C, ACMSD, CCNT2, CCNT2-AS1, YY1P2, MAP3K19, BUB1, AMFR, NUDT21, OGFOD1, MIR3935, GNAO1-AS1, LOC283856, GNAO1, C22orf46P, LINC01191,
TOB2, PHF5A, CSDC2, PMM1, TEF, POLR3H, CHADL, XRCC6, ACO2, DESI1, ZC3H7B, KIF5C, TBR1, DDX19B, LINC00861, RABL2A, GALNT5, CCDC148-AS1, LOC440910, POTEE, CCDC74A, GPR148, RAB6D, LINC01120, LINC03124,
FAR2P2, TUBA3D, FAM168B, PLEKHB2, LOC401010, ARHGEF4, AMER3, ANXA13, RAB6C, DRC7, ADGRG3, CPNE2, CX3CL1, EXOSC6, MARCHF7, CD302, NLRC5, SMG1P7, CLASP1, RALB, GUCD1, SNRPD3, MIR140, NFAT5, LOC285000,
ZNG1B, RFPL1S, RFPL1, FAM138B, PLA2R1, RCBTB1, MIR1972-2, MIR1972-1, STAM2, LOC100507600, CXCR4, DARS1, RPRM, SNU13, RIF1, MIR4773-2, MIR4773-1, NMI, TNFAIP6, ARL5A, RBM43, POM121L9P, APOBEC3C, SELENOM, INPP5J,
MIR128-1, ZHX2, SPOPL, NXPH2, MMADHC, RAB3GAP1, EPC2, RND3, NUP93, NOL12, GGA1, SH3BP1, RANGAP1, L3MBTL2, CDC42EP1, LGALS2, SNORD43, SNORD83A, SNORD83B, SNORD139, ENKD1, C16orf86, LGALS1, CLEC18A, EDC4,
NRN1L, ATF4, RPS19BP1, MFNG, SLC12A4, DPEP3, CTRL, CARD10, PSMB10, LCAT, THAP11, NUTF2, KCNH7, FCSK, LOC100506083, DDX19A, ST3GAL2, APOBEC3D, SEC14L2, CCDC157, KIAA1656, RNF215, MTFP1, CHTF8, HAS3,
NSMCE2, SNORD111, SNORD111B, COG4, SF3B3, NFATC3, ESRP2, SF3A1, OSM, CASTOR1, TBC1D10A, MIR4784, MZT2A, LIF, UQCR10, ASCC2, ZMAT5, RAB6C-AS1, LINC00536, MIR3653, SNORD125, AP1B1, MTMR3, MARCO, AARS1,
SPMIP8, KYNU, SMTN, SCTR, PSKH1, CYB5B, ITGB6, LINC01216, POM121L10P, TOP1P2, ACD, PARD6A, PIWIL3, BCRP3, GGT1, LRRC75B, LHFPL7, CRYBB3, ADORA2A, HSF4, MATCAP1, NOL3, FBXL8, EXOC3L1, FBXL9P,
TMEM208, ELMO3, E2F4, MIR328, FHOD1, SLC9A5, PLEKHG4, CIAO2B, TPPP3, TERB1, DYNC1LI2, NAE1, CES4A, CA7, PDP2, CDH16, RRAD, KCTD19, LRRC36, LOC100128531, FBLN7, HSD11B2, AGRP, ZDHHC1, SUSD2,
RIPOR1, LIMS1, MCM6, LCT, GGT5, MIR3928, PIK3IP1, PATZ1, DRG1, PLA2G3, RNF185, LIMK2, GOT2, SLC38A7, SNTB2, UTP4, MIR33A, SEPTIN3, SMIM45, CENPM, SLC35E4, SHISA8, SEC14L4, SDC4P, SREBF2,
DNAJB14, H2AZ1, ADH7, LOC256880, MTTP, DAPP1, DDIT4L, LAMTOR3, SEC14L3, SEC14L6, TCN2, PES1, MIR3200, TRMT10A, C4orf17, ADH1B, IFT27, LL22NC01-81G9.3, CYTH4, RAC2, MIR659, MIR658, CSF2RB, CIMIP4, TST,
NCF4, MPST, SSTR3, IL2RB, GFOD2, WASH2P, ANKRD54, GALR3, DNAJB7, ST13, MIR4766, XPNPEP3, SLC25A17, PDXP, PLA2G15, DPEP2, H1-0, GCAT, CCDC134, CENPT, WBP2NL, APOBEC3G, APOBEC3F, CBX7, CARMIL2,
IL34, MORC2-AS1, MORC2, TUG1, FOXRED2, ENTHD1, EIF3D, GYPC, EIF3L, LOC400927, NIPSNAP1, CDRT15P3, HORMAD2, CABP7, LOC286370, CCDC148, NEFH, CES3, ZNF280A, ZNF280B, RHBDD3, STEAP3, CBX6, DMC1, KDELR3,
CNGB1, SETD6, NDRG4, SNORA50A, SNORA46, RBMS1, CDH5, LINC00920, BEAN1, SGSM1, DDX17, TANGO6, TRADD, B3GNT9, PHAF1, CBFB, MSX2, ATP6V0D1, TK2, UBXN4, LOC100130899, YWHAH-AS1, YWHAH, GINS3, MN1,
SLC7A6, LY75, APOBEC3H, LY75-CD302, AP1B1P1, PABPC1P2, RFPL2, RFPL3S, RFPL3, RTCB, ISX, MIR3684, EIF4E, METAP1, HNMT, LYPD6, ADH1A, PCNAP1, ADH5, ADH4, DUSP18, GAL3ST1, OSBP2, LOC100506472, TAB1,
MIEF1, RPL3, RBX1, MGAT3, DDX28, RANBP10, TSNAXIP1, FBXW4P1, MTSS2, PDXDC2P-NPIPB14P, TANK, THOC5, SDR42E1, CETP, ZFP1, ZNRF1, MLKL, LDHD, PRAME, LOC648691, FAM227A, CBY1, TOMM22, JOSD1, GAS2L1,
RASL10A, SRRD, HPS4, TFIP11, ASPHD2, MIR3199-1, MIR3199-2, PITPNB, TTC28-AS1, EMID1, EWSR1, NPTXR, DNAL4, SUN2, MIR3909, TOM1, GABARAPL2, PSMD7, MAFF, TMEM184B, CSNK1E, MIR4764, C22orf23, POLR2F, MICALL1,
MARVELD3, TAT, ZNF821, IST1, ATXN1L, SNORA70D, PHLPP2, SNORD71, CHST4, ZNF19, ZNF23, OMD, PRSS54, CHST5, MIR4719, PHETA2, SMDT1, NAGA, SLC16A8, SLC7A6OS, CTCF, BAIAP2L2, NIFK-AS1, CMTM2, CMTM3,
CKLF, CMTM1, CMTM4, CKLF-CMTM1, HMGXB4, UPB1, CES2, PKP4, SH3RF3, DNAJA2, NETO2, XBP1, CCDC117, LOC100129617, ADSL, KIAA1671, PRPF40A, SMPD3, ZEB2-AS1, FAR2P1, TOP3B, SLC5A4, LOC339666, CHEK2, HSCB,
LYPD1, DYNLRB2, TNFRSF13C, ADH6, PVALB, C1QTNF6, KCTD17, TMPRSS6, DUS2, MIR1281, CACNA1I, CES5AP1, ZDHHC8BP, CYP2D6, CYP2D7, MTHFSD, FOXC2, FLJ30679, BMS1P20, MAF, PLLP, PPM1F, ZEB2, WWP2, GRAP2,
HSD17B2, MRTFA, FA2H, MCM5, RFWD3, MIR548J, HCCAT5, POM121L1P, GGTLC2, CRYBA4, CRYBB1, RASD2, ZNRF3-AS1, C22orf31, APOL6, TERF2IP, TMEM170A, KARS1, TIMP3, LOC100506172, ADAT1, MIR4534, SOX10, AP1G1, LOC100507334,
CMTR2, NDUFA6, PICK1, OGFRP1, TCF20, APOOP5, EMCN, CHCHD10, C22orf15, MMP11, VPREB3, ZNF70, EDAR, MYLK3, VPS35, ORC6, HDIP1, PRAMEF17, PHKB, DRICH1, PRAMEF16, MON1B, C22orf42, FMNL2, PISD,
DEPDC5, PRAMEF20, MIR4720, PRAMEF19, LOC391003, FBXO7, LOC400558, SLC22A31, CDH15, SPATA2L, ZFP90, ZNF276, VPS9D1-AS1, SPATA33, VPS9D1, CHMP1A, CDK10, SLC2A11, MIF, MIF-AS1, DPEP1, DERL3, PDHA2, ACVR2A, CLDN5,
LINC00895, HIC2, ORC4, CACNG2, ZRANB3, LOC100507053, PDGFB, YPEL1, MEI1, VAC14-AS1, FOXL1, RSPH14, GNAZ, PEX26, TUBA8, SACK1F, MCHR1, IGLL1, CDH11, VPREB1, CYBA, IL17C, MVD, GTPBP1, N4BP1,
CRYBB2, CAPNS2, BAZ2B, CACNA2D1, SNAI3, KCNJ3, GAN, CNOT1, NDUFA6-DT, RNU12, ATP5MGL, CYB5R3, A4GALT, FOXF1, LOC146513, ANKRD62P1-PARP4P3, P2RX6, LRRC74BNL, P2RX6P, SLC7A4, MIR301B, MIR130B, LINC00304, LINC00917, SERPIND1,
RGL4, GPT2, POLDIP3, DAPL1, EXT1, MIR5189, POM121L4P, ZFPM1, SFI1, SNORD68, UFD1, NUDT7, CMC2, CENPN, CLEC3A, FANCA, SIAH1, LOC100507577, ABCC11, STPG2, ADH1C, TEX41, MAP1LC3B, GP1BB, SEPTIN5,
SEPT5-GP1BB, ELFN2, GLG1, TRIOBP, CTRB2, ACSF3, WDR59, TXN2, TMEM191C, CRKL, KLHL36, ATMIN, CTRB1, HMOX1, KLHL22, DGCR6L, MIR1286, RTN4R, CFDP1, LPCAT2, SLC6A2, KCNJ4, KIFC3, APOL5, MB,
MYO3B, DHODH, BCO1, TMEM231, PRMT7, ARFGAP3, CBLN1, C16orf78, GCSH, FER1L6, LRRC74B, AIFM3, GUSBP11, ANKRD26P1, SNAP29, MIR4632, RNU6-48P, CFAP107, DHRS3, AADACL4, CACNB4, WFDC1, SYCE1L, CDH8, BMPR1B,
PRR14L, ZNF469, TMEM191A, ZNF778, C22orf39, MRPL40, SPG7, BPIFC, ADAMTS18, MIR4435-2HG, C16orf95, TBX1, RB1, MIR648, SYNGR1, FLJ41941, CDH3, VAC14, HSBP1, PDPN, DLG2, CDT1, APRT, HSFY1P1, TXNL4B,
ZNF74, CLMB, MIR1910, MIAT, GRK3, IRX6, SHCBP1, PMFBP1, ABCC12, SMARCAD1, FENDRR, MLYCD, SNAI3-AS1, PKD1L3, TSSK2, ESS2, ZNRF3, ITFG1, PRAMEF12, LARGE-AS1, CECR2, ATP6V1E1, GINS2, THAP7-AS1, HSDL1,
DNAAF1, MIR3198-1, CCT8L2, SDF2L1, SPECC1L, CIBAR2, ZDHHC7, ATOH1, TNFRSF1B, AADACL3, CENPP, CDH1, LINC00922, MIIP, ZC3H18, MIR5093, CPNE7, SLC5A1, LONP2, IGLL3P, PABPN1L, TRAPPC2L, MIR4761, SAMD12, MEAK7,
PACSIN2, COTL1, TPST2, SCARF2, RAP1GDS1, CECR3, SEZ6L, CES1P2, TTLL1, HDHD5-AS1, TMEM121B, DGCR11, COX4I1, RNF166, GSC2, MTSS1, MED15, C16orf46, MIR548W, MICAL3, APOL2, SPIRE2, TUBB3, MC1R, LZTR1,
THAP7, BID, CENPBD1P, TCF25, DEF8, LOC400548, KCNG4, PRDM7, TSPO, R3HDM1, LOC100287036, MCAT, BIK, MIR3182, TNFRSF8, GLI2, VAT1L, LINC00311, LOC727710, MPHOSPH6, CDC45, LRRC38, RAB36, ZCCHC14, RBFOX2,
QTMAN, JPH3, CYP4F30P, CNTNAP4, KREMEN1, MMP2, PARVG, ADA2, IL17RA, SERHL, CECR7, CA5A, RRP7A, DGCR5, TRPS1, ARHGAP15, CRYBB2P1, PNPLA3, PDLIM5, YDJC, UBE2L3, MBTPS1, APOL1, RABL2B, AFG3L1P,
EIF4ENIF1, CRISPLD2, KIAA0513, TTLL12, CABIN1, EP300, GSE1, FMN2, HDHD5, CFC1, TNRC6B, NPHP1, SLC7A5, RTL6, IRX5, CRNDE, IRX3, USP18, BCAR1, OSGIN1, LOC284865, LINC00896, PKDREJ, GTSE1-DT, CDPF1,
TRMU, GTSE1, TTC38, CALB2, MZT2B, SAMM50, NECAB2, TPTEP1, ZDHHC8, LOC388849, TRMT2A, RANBP1, MIR3618, BCL2L13, ADORA2A-AS1, URAHP, GAS8-AS1, DRC4, PI4KAP2, PPARA, BCL2L11, KLHDC4, MIR185, COMT, EFCAB6-AS1,
DAPK1, PPIL2, USP10, GAB4, AKTIP, LINC00207, LINC00229, MIR4689, LOC643802, CYLD, UPK3A, MIR4762, DGCR2, WNT7B, NUP50-DT, KIAA0930, MIR1249, PRR34-AS1, PRR34, LINC00899, LOC730668, MIR1306, MIRLET7A3, MIRLET7B, MIR4763,
CCDC116, HP, HPR, ACOXL, RPL22, RNF207, GPR153, HES3, TXNRD2, KCNJ8, LINC00221, APOL3, RBP7, LZIC, NMNAT1, CTNNBIP1, RPGRIP1L, NOD2, SNX20, MYO18B, RIBC2, SMC1B, CHST6, GALNS, SALL1,
MIR3619, ADCY7, CNEP1R1, HEATR3, BRD7, DGCR8, MAPK1, PIK3CD-AS1, PIK3CD, DBNDD1, MIR4417, RPL13, ICMT, MPPED1, TMEM163, CBFA2T3, LYPD6B, ABCC9, UBE4B, TOX3, LINC00919, LOC284661, KCNAB2, PARVB, ACR,
SLC2A7, PNPLA5, PLCG2, CHD5, SLC25A1, PRDM2, MIR3680-1, MIR3680-2, NFAM1, NF2, HPGDS, TSPAN5, CASC16, LINC02911, TENT4B, PLA2G6, NUP50, CERK, SULT4A1, SLC38A8, PRAMEF10, PRAMEF4, MAPK8IP2, MIRLET7BHG, TAF1C,
KCTD4, HIRA, NUFIP1, ENO1-AS1, ENO1, GPR157, MIR34A, SLC2A5, SMIM2-IT1, ARVCF, SHISAL1, DGCR6, VWA8-AS1, LOC90834, AKAP11, CES1, ACOT7, LOC283922, LINC00330, TSC22D1-AS1, GTF2F2, SYCE3, KLHDC7B, SIRAL2, SCO2,
ATXN10, PIM3, IL17REL, FAM216B, DPP10, CA6, ARSA, MIR650, TANGO2, MIR548G, RRP7BP, GPALPP1, ZBED4, PI4KA, LINC00898, TTC28, NRAD1, RTL10, GNB1L, SNORA31, TPT1, SLC25A30, COG3, TNFSF11, TUBGCP6,
ALG12, BRD1, NCAPH2, LMF2, MIOX, LOC150776, ADM2, XKR3, TPT1-AS1, HNRNPCL2, GRAMD4, RBL2, FBLN1, SERP2, TSC22D1, HDAC10, MAPK12, MOV10L1, RPL23AP82, CHKB-DT, SHANK3, LACC1, DNAJC15, ARHGAP8, NKD1,
PANX2, CLTCL1, ZNF423, NPHP4, TYMP, MAPK11, TUBA3E, CCDC122, CELSR1, CHD9, VPS13D, MIR4722, NEB, SERHL2, ATP2C2, SIAH3, VWA8, CBY2, PLXNB2, MLC1, CHKB, PHF21B, SLC45A1, TMEM201, EFCAB6,
SUCLA2, SCUBE1, ZC3H13, CPB2, CPB2-AS1, LINC00563, RUBCNL, CATSPER2, NUDT15, MED4-AS1, MED4, ERICH6B, H6PD, MIR3201, DENND6B, DEFB134, BANP, NCK2, SYN3, STRC, SPSB1, FTO, TMEM191B, PI4KAP1, GPR39,
ITM2B, MGAT5, RIMBP3, CTU2, TRABD, SELENOO, LCP1, MLNR, CRELD2, MBD5, THSD7B, LOC284933, ERRFI1, IGLL5, RNU6-66P, PHF11, BCR, SMARCB1, CDADC1
